Organism: Homo sapiens
Source: miEAA, GO Annotations indirect mature

microRNAs (13):
hsa-miR-124-3p, hsa-miR-1289, hsa-miR-26b-5p, hsa-miR-302c-5p, hsa-miR-3184-3p, hsa-miR-3198, hsa-miR-335-5p, hsa-miR-3691-3p, hsa-miR-376a-5p, hsa-miR-4294, hsa-miR-4309, hsa-miR-516b-5p, hsa-miR-552-5p

microRNA set: sphingomyelin phosphodiesterase activity (GO:0004767)
